Organism: Homo sapiens
Source: Enrichr library Rare Diseases AutoRIF ARCHS4 Predictions
Set type: genes associated with a disease
Resource: https://amp.pharm.mssm.edu/geneshot/

Genes (200):
ABCA2 ACAP1 ADCY7 AKNA AKT1 ANAPC2 AP1G2 APBB1IP APOBEC3C ARAP1 ARHGAP25 ARHGAP27 ARHGAP30 ARHGAP4 ARHGAP45 ARHGAP9 ARHGDIB ARHGEF1 ARHGEF2 ARHGEF6 ARPC1B ARRB2 ATN1 ATP2A3 ATXN7L3
BTBD2 CAMTA2 CARMIL2 CCM2 CD3D CD3E CD53 CDC42SE1 CHD3 CLASRP CLCN7 CLPTM1 CORO1A CRTC2 CSK CTDSP1 CTLA4 CUL9 CYTH1 CYTIP DEF6 DENND1C DENND4B DGKZ DNM2
DOCK10 DOCK2 DOCK8 DPP7 EML3 EVL FAM53B FBRS FMNL1 FYB1 GAK GBP2 GIMAP5 GIMAP6 GIMAP8 GIT1 GMFG GNAI2 GPSM3 GRK2 GSTK1 HCLS1 HDAC10 HDAC7 HLA-E
ICAM3 IKZF1 IL16 IL2RG IL32 INPP5D INTS1 IPCEF1 IQSEC1 ISY1-RAB43 ITGAL ITPKB JAK3 JAML KCNAB2 KDM2A KLF13 LAPTM5 LCP1 LENG8 LIMD2 LRCH4 LSP1 MAN2C1 MAP3K11
MAP3K3 MAPK8IP3 MARK2 MGRN1 MINK1 MLLT6 MYO1G MYO9B NBEAL2 NCKAP1L NCOR2 NLRC5 NLRP1 NUCB1 NUMA1 PACS1 PARVG PBX2 PBXIP1 PCNX3 PIK3CD PIP5K1C PITPNM2 PKD1P1 PLCB2
PLEKHM2 PNPLA6 PPM1M PPP1R12C PPP1R16B PPP1R9B PPP6R1 PREX1 PRKCH PRR12 PTK2B PTPN6 PTPN7 PTPRC RAC2 RALGDS RAPGEF1 RASAL3 RASGRP2 RASSF5 REXO1 RIN3 RNF166 RP11-958N24.1 RXRA
SART1 SASH3 SBF1 SBNO2 SCAF1 SELPLG SEPTIN1 SEPTIN9 SF1 SGSM2 SIPA1 SIRPA SLA SLC9A8 SP110 SPOCK2 SRCAP STAT6 STK17B SUN2 TAOK2 TBC1D10C TBC1D2B TCF7 TGFB1
TGFBR2 TGOLN2 TLE5 TLN1 TMC6 TMC8 TMEM127 TMEM259 TNK2 TNRC18 TRAC TRAF3IP3 TRANK1 TRBC2 TSC22D4 TYK2 USF2 WAS WDR81 WDTC1 WIPF1 YPEL3 ZAP70 ZNF865 ZSWIM8

Gene set: Keratomalacia
